GO term: multivesicular body membrane
Species: Caenorhabditis elegans
Database: Gene Ontology annotations
Description: The lipid bilayer surrounding a multivesicular body.
Identifier: GO:0032585
Synonyms: multivesicular endosome membrane; MVB membrane; MVE membrane
Parent terms: is a late endosome membrane; part of multivesicular body
Aspect: cellular component
Evidence codes: IEA electronic annotation

Genes annotated directly (1):
- vha-5 (V-type proton ATPase 116 kDa subunit a 2): located in, IEA
